# U0126

Organism: Homo sapiens
Source: DSigDB
Evidence: ChEMBL activity

Targets (9):
- ALOX15 (arachidonate 15-lipoxygenase): Potency 12589.3 nM
- CYP1A2 (cytochrome P450 family 1 subfamily A member 2): AC50 12589.2 nM; AC50 31622.8 nM
- CYP2D6 (cytochrome P450 family 2 subfamily D member 6 (gene/pseudogene)): AC50 19.95 nM; Potency 20.0 nM
- CYP3A4 (cytochrome P450 family 3 subfamily A member 4): AC50 3162.28 nM; AC50 316.23 nM; Potency 316.2 nM; Potency 3162.3 nM
- EHMT2 (euchromatic histone lysine methyltransferase 2): Potency 12589.3 nM; Potency 8912.5 nM
- HPGD (15-hydroxyprostaglandin dehydrogenase): Potency 28183.8 nM
- HSD17B10 (hydroxysteroid 17-beta dehydrogenase 10): Potency 31622.8 nM; Potency 25118.9 nM
- MAPK1 (mitogen-activated protein kinase 1): Potency 199.5 nM; Potency 891.3 nM; Potency 501.2 nM
- MAPT (microtubule associated protein tau): Potency 35481.3 nM; Potency 25118.9 nM; Potency 17782.8 nM; Potency 14125.4 nM
